microRNA set: positive regulation of transcription by transcription factor localization (GO:0061586)
Species: Mus musculus
Database: miEAA, GO Annotations indirect mature

microRNAs (3):
mmu-miR-145a-5p mmu-miR-141-3p mmu-miR-124-3p
